POLR3G (Homo sapiens): relations recorded in curated interaction databases

POLR3G interacts with AGPAT1 (HPRD) [PMID 15174051]; AHR (BioGRID) [PMID 33961781]; APOA1 (HPRD) [PMID 15174051]; APOC1 (HPRD) [PMID 15174051]; APOC3 (HPRD) [PMID 15174051]; C1QA (HPRD) [PMID 15174051]; C1QC (HPRD) [PMID 15174051]; CLU (HPRD) [PMID 15174051]; CNMD (HPRD) [PMID 15174051]; CP (HPRD) [PMID 15174051]; CRCP (IntAct/BioGRID) [PMID 33558764, 33558766, 35271311]; CTSL (HPRD) [PMID 15174051]; DNTT (HPRD) [PMID 15174051]; DOK4 (BioGRID) [PMID 33961781]; E2F1 (BIND) [PMID 12808131]; ECD (BioGRID) [PMID 33961781]; EFEMP1 (IntAct/BioGRID) [PMID 28514442, 33961781]; FAM83C (HPRD) [PMID 15174051]; FGA (HPRD) [PMID 15174051]; FN1 (HPRD) [PMID 15174051]; GNL2 (BioGRID) [PMID 35831314]; HNF4A (BIND) [PMID 14988562]; IGKC (HPRD) [PMID 15174051]; KPNA2 (BioGRID) [PMID 33961781]; KRT1 (HPRD) [PMID 15174051].
POLR3G interacts with KRT16 (HPRD) [PMID 15174051]; KRT9 (HPRD) [PMID 15174051]; MACF1 (HPRD) [PMID 15174051]; MAF1 (BioGRID) [PMID 33961781]; MAX (BIND) [PMID 12808131]; MILR1 (BioGRID) [PMID 33961781]; MOCOS (HPRD) [PMID 15174051]; MYC (BIND) [PMID 12808131]; NLRP1 (HPRD) [PMID 15174051]; NUMA1 (BioGRID) [PMID 35271311]; ONECUT1 (BIND) [PMID 14988562]; PDE4B (HPRD) [PMID 15174051]; POLR1C (IntAct/BioGRID) [PMID 26344197, 28514442, 33558764, 33558766, 33961781, 35271311 and 1 more]; POLR1D (IntAct/BioGRID) [PMID 33558764, 33558766, 33961781, 35271311]; POLR2C (BioGRID) [PMID 22939629]; POLR2E (IntAct/BioGRID) [PMID 28514442, 33558764, 33558766, 33961781, 35271311]; POLR2F (IntAct/BioGRID) [PMID 26496610, 33558764, 33558766, 33961781, 35271311]; POLR2H (IntAct/BioGRID) [PMID 33558764, 33558766, 35271311]; POLR2K (IntAct/BioGRID) [PMID 33558764, 33558766, 35271311]; POLR2L (IntAct/BioGRID) [PMID 33558764, 33558766, 33961781]; POLR3A (IntAct/BioGRID) [PMID 26344197, 33558764, 33558766, 35271311, 35831314]; POLR3B (IntAct/BioGRID) [PMID 26344197, 33558764, 33558766, 33674783, 35271311, 35831314]; POLR3C (IntAct/DIP/BioGRID) [PMID 9171375, 20154270, 21358628, 22939629, 26344197, 32296183 and 4 more]; POLR3D (IntAct/DIP/BioGRID) [PMID 12391170, 20154270, 26186194, 26344197, 28514442, 33558764 and 4 more]; POLR3E (IntAct/BioGRID) [PMID 26344197, 26496610, 28514442, 33558764, 33558766, 33961781 and 2 more].
POLR3G interacts with POLR3F (IntAct/DIP/BioGRID) [PMID 20154270, 22939629, 26344197, 33558764, 33558766, 35271311 and 1 more]; POLR3GL (BioGRID) [PMID 35271311, 35831314]; POLR3H (IntAct/BioGRID) [PMID 17643375, 26344197, 33558764, 33558766, 33961781, 35271311 and 1 more]; POLR3K (IntAct/BioGRID) [PMID 33558764, 33558766, 33961781]; PTPN5 (HPRD) [PMID 15174051]; QDPR (HPRD) [PMID 15174051]; RABEPK (HPRD) [PMID 15174051]; RBM28 (BioGRID) [PMID 22939629]; RYBP (IntAct/BioGRID) [PMID 34316702]; S100P (BioGRID) [PMID 33961781]; SAFB2 (HPRD) [PMID 15174051]; SERTAD3 (HPRD) [PMID 15174051]; SETX (HPRD) [PMID 15174051]; SF3A1 (BioGRID) [PMID 35271311]; TAF1 (BIND) [PMID 12808131]; TBP (BioGRID) [PMID 35271311]; TNS3 (HPRD) [PMID 15174051]; TREH (HPRD) [PMID 15174051]; TTR (HPRD) [PMID 15174051]; TXNDC2 (HPRD) [PMID 15174051]; ZBTB33 (HPRD) [PMID 15174051].
POLR3G is affected by magnesium(2+) (IntAct) [PMID 14681455, 33558764, 35133940]; zinc(2+) (IntAct) [PMID 14681455, 33558764, 35133940].
POLR3G is in a complex with CRCP (IntAct) [PMID 14681455, 33558764, 35133940]; POLR1C (IntAct) [PMID 14681455, 33558764, 35133940]; POLR1D (IntAct) [PMID 14681455, 33558764, 35133940]; POLR2E (IntAct) [PMID 14681455, 33558764, 35133940]; POLR2F (IntAct) [PMID 14681455, 33558764, 35133940]; POLR2H (IntAct) [PMID 14681455, 33558764, 35133940]; POLR2K (IntAct) [PMID 14681455, 33558764, 35133940]; POLR2L (IntAct) [PMID 14681455, 33558764, 35133940]; POLR3A (IntAct) [PMID 14681455, 33558764, 35133940]; POLR3B (IntAct) [PMID 14681455, 33558764, 35133940]; POLR3C (IntAct) [PMID 14681455, 33558764, 35133940]; POLR3D (IntAct) [PMID 14681455, 33558764, 35133940]; POLR3E (IntAct) [PMID 14681455, 33558764, 35133940]; POLR3F (IntAct) [PMID 14681455, 33558764, 35133940]; POLR3H (IntAct) [PMID 14681455, 33558764, 35133940]; POLR3K (IntAct) [PMID 14681455, 33558764, 35133940].